Organism: Homo sapiens
Source: Harmonizome dataset TISSUES Text-mining Tissue Protein Expression Evidence Scores
Set type: tissue
Association: protein-tissue associations from automated text-mining of biomedical literature
Measurement: association by text-mining

Genes (247):
BGLAP, PTH, ALPL, ALPG, ALPP, TNFRSF11B, BMP2, RUNX2, SOST, IGF1, ACP3, SP7, CTSK, CALCA, PTHLH, SPP1, BMP7, COL1A1, SLC7A11, TNFSF11, ESR1, LEP, LRP5, COL1A2, KNTC1,
FGF23, TGFB1, IBSP, HYLS1, DKK1, PTH1R, NFATC1, MGAM, TRPC4AP, CYP27B1, IHH, IL6, SPARC, MEPE, AR, PHEX, ZNF384, VDR, FGF2, CALCR, RALA, COL2A1, NOTCH1, WNT10B, S100G,
DRC8, ESR2, MMP13, BMP3, LRP6, IGFBP3, CASR, KL, COMP, ACP5, ACAN, CAP1, WNT3A, IGFBP5, TSPO, MGP, VEGFA, FGFR3, CSF1R, TNFRSF11A, PHF20, HHIPL2, SFRP1, IVD, COL6A1,
FOS, CRTAP, BMP4, CCDC170, TNNC1, ZFYVE16, ZDHHC13, CLEC4D, HHIPL1, CA10, PPARG, FABP4, RAB9A, INS, PRELP, HEYL, BGN, TNF, HTRA1, CSN1S1, IL1B, MMP9, ALB, CDC14B, TBCA,
BMP6, ARID1B, CHD9, BMP1, TGFB2, DLK2, EGFL8, ATP6V0D1, SOX9, KHDRBS3, SIGLEC15, COL9A1, IL11, DCUN1D1, SRR, HIVEP2, DYNLT1, NPY, LOX, DLX3, MTDH, EFNB1, PALD1, PRKAB2, ARRB2,
DOCK5, TRPV5, DCSTAMP, PRSS21, SFRP4, GDF2, GNG12, MRC2, LEPR, NAA20, CTNNB1, ZMPSTE24, DLX5, CTNNBIP1, SETD1A, SH3BP2, UBR4, EPB41L1, ACKR5, COL10A1, CLCN7, EPHB2, AXIN2, MFAP2, WIF1,
CD34, BMPR1A, ANKLE1, NELL1, NFAT5, CUTA, TBCC, HEBP1, PSMA7, MCAM, CA2, IGFBP2, TTC39A, SP9, DSC3, LTBP3, AKT1, TWIST1, EFNB2, PTX3, HES3, LTBP2, ST7, SLC39A5, IL1R1,
GAN, PTBP2, PRKAB1, ADCY2, FLT1, GREM2, MAEA, AP1M2, IFITM5, SHOX, PTGS2, RAB5C, SHBG, JUN, AP2M1, CD44, ADAMTS5, SLC34A1, RIMS2, OSTF1, SEC23A, DOCK7, GLB1, KIF3A, HHAT,
GJA1, NFE2, CDH11, GREM1, IL7, TWIST2, CRP, HEY1, OSM, MSX2, CDH2, IL1A, NFE2L1, MAPK14, GNRH1, HBA2, TCF4, ARPP21, THY1, EGFL6, HSPG2, AHSG, BMX, PTGER4, PRAMEF12,
RPS19, PGRMC1, NCS1, TAC1, EFNA2, TGFBR1, MATN1, ARID4A, RPL13A, GET4, GHR, GNAS, FLNA, HBA1, ATP6V0A1, TGFB3, PCNA, SIX4, TRAF6, CLEC2D, GFER, ADIG

Gene set: cancellous bone
Bone substance made up of thin intersecting lamellae, usually found internal to compact bone. (BRENDA Tissue and Enzyme Source Ontology, BTO_0001700)
